Organism: Homo sapiens
Source: Enrichr library Reactome 2022
Set type: genes taking part in a curated pathway
Resource: https://reactome.org/download-data

Genes (29):
AFDN ANG CADM1 CADM2 CADM3 CDH10 CDH11 CDH12 CDH13 CDH15 CDH17 CDH18 CDH19 CDH2 CDH24 CDH4 CDH5 CDH6 CDH8 CDH9 CTNNA1 CTNNB1 FZR1 JUP NECTIN1
NECTIN2 NECTIN3 NECTIN4 PVR

Gene set: Adherens Junctions Interactions R-HSA-418990
